# Klippel-Feil syndrome

Organism: Drosophila melanogaster
Source: Alliance of Genome Resources disease annotations
Evidence codes: IEA electronic annotation

A physical disorder that is characterized by abnormal segmentation of the vertebra during fetal development which results in fusion located in cervical vertebra.

Associated genes (1):
- btn (buttonless): implicated via orthology, IEA based on meox1 (Dre)

Further genes annotated to more specific terms (1):
Mhcl

Identifier: DOID:10426
Synonyms: autosomal dominant Klippel-Feil syndrome; autosomal recessive Klippel-Feil syndrome; cervical fusion syndrome; cervical vertebral fusion, autosomal dominant; Cervical vertebral fusion, autosomal recessive; congenital dystrophia brevicollis
Parent terms: is a spinal disease; is a physical disorder; is a dysostosis; is a syndrome; is a Musculoskeletal Abnormalities
Child terms with annotated genes: Klippel-Feil syndrome 2 (1); Klippel-Feil syndrome 4 (1)
